elt-3 (Transcription factor elt-3)
Caenorhabditis elegans, UniBind robust binding sites

Method: ChIP-seq peaks with a well-placed motif match, within 500 bases of a transcription start site

Genes with a site, most supported first (2445):
etr-1, T25D3.5, C16C8.t1, C16C8.t2, C16C8.24, mthf-1, F37B12.5, F37B12.9, F45H7.t1, nlp-31, B0410.3, dpyd-1, sur-5, W04C9.4, bre-4, Y73E7A.1, Y71G12B.35, chaf-2, Y71G12B.30, dot-1.1, cars-1, F40E3.5, F40E3.8, F32B5.6, cpz-1,
Y71F9B.9, trap-1, C45E1.6, C45E1.9, linc-167, K09H9.8, F21A9.1, mir-8204, rpl-24, rps-10, D1007.20, 21ur-11631, D1007.22, acbp-1, ugt-26, ugt-25, glc-2, imb-1, mfsd-13.1, vha-16, pfkb-1.1, mrpl-47, F55A12.15, F55A12.16, lron-8,
obr-4, C34G6.10, rnf-1, ints-1, ZK484.11, T09B4.5, T09B4.21, ech-1.2, C48E7.12, pqn-21, K02F2.11, C30F12.2, dhp-1, twk-1, col-62, C15A11.7, F26A3.4, F55D12.1, C54G4.16, T28B8.11, T02E1.2, rpl-23A.2, lin-28, tin-13, DY3.11,
DY3.12, F36A2.3, cids-2, rps-15, F36A2.9, F55H12.7, linc-84, hgo-1, sls-2.6, ZK858.6, pyk-1, cbl-1, C12C8.t2, C12C8.t5, mir-79, C12C8.6, C12C8.8, rsl-24D1, rpl-14, C16C2.9, C16C2.10, F26E4.3, Y106G6A.8, F25D7.8, blmp-1,
F59C6.16, B0205.9, R13H8.5, cdk-9, hxk-2, phm-2, ksr-2, dpsm-1, vps-25, W08E3.5, F49B2.8, hprt-1, Y54E5A.8, K05C4.7, kin-1, ZK909.3, F31C3.6, K01A2.10, T07D3.9, K02E7.6, F47F6.13, F47F6.15, fbxc-19, C52E2.3, F42G2.9,
F42G2.10, nhr-119, clec-126, W09G10.t2, W09G10.t3, F19B10.1, bpnt-1, K07E1.2, dbd-2, ipla-1, F35D11.4, acs-11, lact-5, pgm-1, T27F7.8, F33G12.6, dsh-2, agt-2, C17C3.1, cdc-14, spig-18, C17G10.14, C17G10.11, ifb-1, F10C1.15,
rfip-1, C32D5.11, icd-1, C56C10.14, C56C10.15, klf-3, dpy-10, T14B4.14, T14B4.19, F31E8.10, F31E8.21, egl-27, C04A2.16, tbc-6, sod-1, C15F1.1, cth-2, nhr-21, dbt-1, DH11.2, ufd-2, K02C4.5, gbh-2, pyr-1, pah-1,
rpl-32, jun-1, T24H10.11, ugt-58, gstk-1, ZK1320.9, glt-5, Y53C12B.7, cyp-13A2, cyp-13A8, C08H9.15, ufd-3, aakg-5, lec-2, 21ur-14218, C18D1.20, daf-19, cap-2, gmps-1, lsm-1, rps-9, aars-1, rga-1, ZK20.10, nep-1,
C47D12.9, F44E5.4, F44E5.5, ash-2, Y17G7B.18, Y57A10A.41, faxc-1, daf-22, Y38E10A.22, Y38E10A.t1, Y38E10A.31, vps-2, tiar-2, hphd-1, hpr-17, F32A11.1, lec-1, romo-1, pqn-27, clec-146, gst-20, C31C9.7, rpoa-1, F08G2.12, F08G2.13,
cup-14, ndub-8, Y39G8B.2, K10H10.11, K10H10.14, F19H8.t1, rpl-37.1, Y46E12BL.9, H10E21.1, nlp-32, T19C3.11, K02F3.2, fbxa-49, mtg-1, hsp-60, mir-229, fbxa-38, Y54F10BM.22, apb-1, daf-2, rps-27A, H06I04.9, Y53G8B.t5, F45H7.11, F45H7.13,
lec-4, toh-1, brc-1, tir-1, metl-6, nit-1, H38K22.8, mpc-1, ifet-1, rps-3A, F56F3.10, F56F3.11, atf-7, mab-21, F17C8.12, F17C8.13, F26F4.14, C27F2.9, tmem-131, alh-1, dhs-9, F09F7.6, madf-11, C05D2.14, rpl-23,
F01F1.3, F01F1.11, frm-2, abcf-3, F42A10.5, 21ur-14724, C16A3.14, mdh-2, F20H11.4, R05H11.2, R05H11.4, sma-3, T07E3.4, rpn-6.1, F57B9.1, K04G7.1, syf-2, rpl-36, rps-14, R151.18, F56C9.10, ttr-32, lpd-7, rpl-9, R13A5.16,
F10E9.5, F10E9.7, sma-2, ZK507.7, clip-1, spk-1, sod-4, hlh-11, R10E11.6, ZK632.4, ZK632.17, panl-3, ttr-2, glam-1, ZK1128.10, K08E5.11, R01H10.4, cnk-1, nex-2, umps-1, hat-1, ecps-1, sip-1, sly-1, F43D9.8,
acdh-11, W09D10.5, rib-2, tbb-1, W05B2.8, Y48A6B.3, fipr-17, gly-8, crh-1, Y41C4A.25, mrt-2, brp-1, zip-12, Y75B8A.63, Y111B2A.32, Y111B2A.33, bckd-1A, exo-1, rml-1, dpy-9, sma-10, pnp-1, T07A9.12, 21ur-12468, mrpl-55,
rpl-15, col-103, lem-4, C09E9.1, nhr-41, Y104H12A.t1, Y77E11A.7, hxk-3, nhr-87, rps-28, epic-2, Y41D4A.4, Y41D4A.6, egl-4, cpsf-1, prmt-6, C54E4.5, Y94H6A.3, ubxn-2, manf-1, hrpa-1, W02C12.4, osgn-1, 21ur-14085, F28E10.1,
K08F11.6, nhr-104, 21ur-10967, 21ur-10792, 21ur-3864, 21ur-9509, Y4C6B.3, 21ur-13202, 21ur-12610, 21ur-6489, Y4C6B.2, 21ur-1662, mir-228, 21ur-9498, T12E12.44, 21ur-14129, 21ur-8200, skn-1, T19E7.6, 21ur-11263, C55C3.72, 21ur-10289, 21ur-8869, 21ur-12668, 21ur-9472,
21ur-11799, 21ur-14557, 21ur-7228, 21ur-15008, 21ur-100, 21ur-10348, 21ur-6160, mcu-1, B0350.t1, 21ur-5229, B0350.73, cpi-1, 21ur-6515, acox-3, Y73B6BL.29, bli-6, hrpf-2, acp-6, 21ur-11466, 21ur-5970, paqr-1, 21ur-6657, 21ur-8182, C01B10.11, 21ur-12161,
21ur-6875, C17H12.32, C17H12.35, vha-8, C17H12.2, tin-9.1, cyn-12, grsp-3, F42C5.14, F42C5.16, rtw-6, Y40C5A.16, Y40C5A.17, F55G1.7, dif-1, nrde-4, cima-1, rsp-6, C33H5.13, npp-27, Y42H9B.9, C18F3.11, 21ur-14570, C33D9.3, T28C6.8,
coa-4, T20D3.14, C33A12.19, nhr-34, 21ur-15257, nhr-97, mir-5551, K07F5.21, F44D12.17, F44D12.18, C24F3.2, C24F3.7, tkt-1, unc-43, R102.6, lgg-2, Y69E1A.15, fkb-1, F36H1.13, bcc-1, M7.14, pfd-1, F01G4.6, C08F8.13, cpt-2,
R07H5.13, R07H5.14, sms-1, ZK792.10, linc-151, fat-6, ZK829.13, T12G3.2, T12G3.9, rps-23, dpm-3, C27D8.2, C39E9.17, C39E9.8, lin-54, rpl-12, 21ur-168, 21ur-7831, 21ur-6736, T23G4.2, 21ur-3987, 21ur-5024, tlp-1, 21ur-926, 21ur-558,
21ur-3542, 21ur-4180, 21ur-8907, 21ur-12729, 21ur-9533, 21ur-2469, 21ur-8945, 21ur-4340, 21ur-5998, 21ur-7854, 21ur-13201, ccar-1, 21ur-286, 21ur-1521, 21ur-12597, 21ur-12581, 21ur-13485, 21ur-12080, 21ur-13889, 21ur-916, 21ur-14429, 21ur-7402, Y57G11A.4, 21ur-2353, 21ur-1096,
21ur-9221, 21ur-865, 21ur-12748, 21ur-8003, 21ur-10208, 21ur-5825, 21ur-10291, 21ur-14646, 21ur-5629, 21ur-2599, 21ur-14718, 21ur-10250, 21ur-9510, 21ur-11836, 21ur-6681, 21ur-3147, 21ur-14511, 21ur-9475, 21ur-404, 21ur-12537, 21ur-5661, 21ur-7379, 21ur-4203, 21ur-4901, 21ur-10970,
21ur-9230, Y73F8A.1160, Y73F8A.1162, ntl-11, 21ur-3993, 21ur-11531, 21ur-11265, 21ur-8090, 21ur-8447, 21ur-14930, 21ur-6618, 21ur-384, 21ur-3480, 21ur-5458, 21ur-10806, 21ur-2814, 21ur-1398, 21ur-3677, 21ur-14607, 21ur-3369, 21ur-189, 21ur-4440, 21ur-4102, 21ur-2485, 21ur-10901,
21ur-14482, 21ur-12855, 21ur-13200, 21ur-7757, Y51H4A.939, hsp-1, F26D10.23, ZK6.8, nhr-212, nhr-131, nhr-132, sti-1, trm-2A, cmd-1, cnc-3, nhr-178, alh-5, cyp-33C5, cyp-33C7, thum-1, arrd-21, ugt-64, cyp-34A9, nlp-27, exc-15,
unc-62, pmt-2, hsp-6, C37H5.5, C37H5.15, C37H5.16, ugt-13, pqn-51, K11D12.14, Y58A7A.3, C10G8.t1, C10G8.9, F08F3.12, acl-6, dnj-19, nhr-47, C24G6.10, C24G6.12, F44E7.4, F44E7.17, mir-253, F44E7.5, F44E7.13, F44E7.15, F26F12.3,
F26F12.11, C10F3.15, W06H8.15, mrck-1, F31F7.5, F31F7.6, F31F7.8, F31F7.1, cest-24, F13H6.6, cest-33, acs-1, F46E10.14, spe-39, spn-4, nhr-42, nhr-135, F09G2.2, F09G2.14, F18E3.13, xpo-1, uvs-1, ZK742.8, txt-5, F40A3.2,
F26D11.16, F43H9.4, F43H9.5, srp-7, rol-3, K11D5.2, vps-60, col-10, acl-14, cyp-29A4, T06E4.16, R04B5.5, chpf-1, col-149, F32G8.11, T28B11.7, T28B11.22, saeg-1, 21ur-12286, F17C11.21, F17C11.24, act-2, T04C12.18, T04C12.23, T04C12.24,
T04C12.19, Y42A5A.10, Y42A5A.11, atp-5, lmtr-3, K10D6.20, ttll-5, nhr-68, H12C20.7, piit-1, sas-5, F35B12.11, F46F3.20, ape-1, R13H4.13, adh-1, add-2, anr-15, ogdh-2, F45D3.15, 21ur-11069, col-159, col-160, somi-1, gut-2,
eea-1, slrp-1, tag-65, ccz-1, F53C11.5, R02D5.16, R02D5.17, R02D5.21, R02D5.22, R02D5.9, Y75B12B.11, Y75B12B.12, T10H4.16, linc-108, glc-1, F11A5.t1, F11A5.20, F13A7.11, F13A7.14, dcar-1, E01B7.2, C08E8.12, C08E8.15, C08E8.4, C08E8.t2,
Y39B6A.43, Y43F8B.2, W01F3.2, sor-3, C04E7.t1, C04E7.7, B0310.10, B0310.12, B0310.2, B0310.8, F28C10.3, C05D9.9, D1005.2, 21ur-13385, peb-1, T14F9.16, T14F9.20, vha-15, rabr-1, C14A11.14, ntfc-1, F53B3.8, F53B3.6, B0410.4, F52B10.6,
F52B10.19, F52B10.20, pccb-1, mai-1, glt-1, ckc-1, K03C7.11, mop-25.1, vha-12, F48D6.6, dpy-23, R160.8, asb-2, tmyb-1, pdi-2, C07A12.19, nhr-35, 21ur-11723, T13H2.7, T13H2.9, K02G10.9, K02G10.14, R08E3.9, R08E3.11, R08E3.12,
cal-5, mans-3, H28G03.2, F32A6.t1, F32A6.12, W01C8.5, W01C8.13, cyp-43A1, puf-9, W06B11.7, W06B11.9, hog-1, W06B11.10, acs-17, col-166, T10E10.11, fah-1, K11G12.6, atg-2, M03A8.6, dhs-28, asg-2, glr-6, alh-10, F46H5.7,
F46H5.2, 21ur-14279, C07D8.6, F08C6.10, F08C6.15, F08C6.12, F26A10.15, F26A10.18, ZK154.8, C54D2.14, C39D10.8, unk-1, cdd-1, sdha-1, D2021.5, D2021.6, F18E9.11, H35N09.t1, H35N09.t2, H35N09.3, H35N09.4, fln-2, B0272.3, T14B1.1, cbs-1,
C07A4.2, myrf-2, nucb-1, F44A6.5, acl-5, ZC504.9, ZC504.12, F57C7.7, F57C7.8, F57C7.14, C05A9.3, C05A9.4, lpr-3, C09F12.6, R08B4.12, prx-12, sfxn-1.5, C44C10.9, gst-42, D1053.2, spig-15, F57G12.8, F57G12.10, C23H4.9, F17E5.2,
T24D3.2, scd-1, C02B4.11, nhr-27, T14G8.5, F17H10.1, F48C11.5, F48C11.6, sir-2.2, C49F8.10, C49F8.11, F18H3.4, R01E6.19, T21H8.7, T21H8.8, gfi-3, his-24, M163.19, linc-54, sym-1, eor-2, wshc-2, tatn-1, F42D1.7, F42D1.13,
atf-4, T04C10.11, mbk-1, F20D1.3, Y15E3A.5, Y15E3A.8, Y15E3A.13, svh-5, F39D8.3, mocs-1, dyn-1, nipi-3, acl-1, F09C8.5, R11.t1, linc-100, aak-2, tps-1, H18N23.2, T23E7.6, ztf-3, W04C9.2, W04C9.6, acs-13, icd-2,
Y95B8A.6, pde-6, shc-1, glrx-10, R06A10.4, Y48G8AL.19, Y73E7A.8, drag-1, ubc-3, lsm-6, C53H9.2, C53H9.3, emr-1, tag-96, tub-2, Y71G12A.5, spe-48, spgt-1, pcyt-2.1, Y37E3.20, Y37E3.29, afd-1, cdk-7, etfb-1, did-2,
K07A3.4, K07A3.5, F32B5.9, W10C8.12, nxt-1, M01B12.4, nhr-64, lpd-6, dscc-1, vbh-1, mrpl-17, Y54E10A.26, Y54E10A.27, pqn-72, edc-4, Y47G6A.22, T28F2.t1, sld-2, inx-12, azin-1, fkb-5, F55C7.2, suco-1, R12E2.13, tufm-2,
exoc-7, scpl-3, ain-2, linc-91, ugt-28, M04F3.5, F21F3.6, dyf-1, mes-3, F54C1.1, pas-3, use-1, F48C1.12, F48C1.13, F48C1.11, tent-5, frm-4, atp-3, F27C1.2, F27C1.16, F27C1.17, tom-1, unc-40, lin-35, vps-51,
C32F10.8, ari-1.1, C48E7.1, pnk-1, ima-2, K04F10.7, gld-2, T23H2.3, nuo-2, T10E9.2, bag-1, ipgm-1, lbp-6, dpf-3, asd-2, T21G5.7, pcbd-1, C30F12.5, ctg-1, K10D3.6, K10D3.9, K10D3.8, unc-14, hpo-11, M05B5.3,
plag-15, gcsh-2, kbrl-1, ZK524.4, T28F4.7, T28F4.4, T28F4.8, C26C6.12, C26C6.13, C26C6.14, nas-36, dcp-66, D2030.2, ndub-7, mce-1, aex-1, etfa-1, T23G11.1, lsy-22, F27D4.12, F27D4.4, F27D4.7, F27D4.11, nsf-1, F55D12.2,
T22C1.11, T22C1.17, C54G4.7, T28B8.1, T02E1.9, ZK265.10, mys-4, F02E9.1, K02B12.t1, K02B12.11, serr-1, sup-17, F29D10.6, F29D10.7, linc-80, F32H2.13, sls-2.7, W06D4.3, mef-2, ent-6, F16A11.13, C17E4.16, C17E4.18, F46A9.10, irx-1,
C36F7.10, C04F12.8, F35C12.7, K10C3.9, K10C3.10, K10C3.5, K10C3.13, nhr-49, epg-8, mekk-3, his-67, his-68, Y106G6D.6, linc-171, dao-5, aha-1, C25A1.15, ZC247.1, wts-1, T20F10.2, tag-353, F25D7.9, F25D7.11, F25D7.6, F25H2.4,
ubc-25, eif-3.E, daf-16, R13H8.3, F49D11.t1, F49D11.t2, F49D11.12, F49D11.13, dys-1, F58D5.13, abhd-11.2, nsph-1.2, C15C6.3, dlk-1, atp-1, mcrs-1, 21ur-12279, Y18D10A.4, tba-2, Y40B1A.5, W09C5.1, ints-4, hmg-6, F47G4.9, gpdh-1,
dnj-29, ndua-2, fipr-22, C37A5.3, fipr-24, best-8, catp-1, dnj-12, sur-2, tep-1, pole-1, rrn-3.1, mir-8186.1, mir-8186.2, F23F1.4, sftb-6, luc-7L3, K01A2.5, far-7, K01A2.15, C03H5.8, C03H5.3, acdh-9, F28A10.13, pod-2,
lin-42, fbxa-4, gbas-1, K08A2.11, B0454.5, B0454.12, B0454.24, ZC239.6, smu-2, 21ur-14923, F53C3.1, Y14H12A.3, sco-1, ntl-2.1, mlt-7, nhr-109, unc-85, F41C3.1, F26G1.2, F26G1.14, F26G1.11, btbd-10, ZK546.19, citk-2, F33G12.8,
C04G6.11, C04G6.12, C34F11.8, ptr-6, fbxl-3, F07F6.8, mrps-16, C17G10.7, zyg-1, sam-4, F59E12.14, F59E12.17, egl-44, phb-2, sma-6, C32D5.16, C32D5.19, set-4, linc-27, K03H9.8, K03H9.14, utp-20, F54H5.10, linc-138, F54H5.11,
dpy-2, T14B4.13, T14B4.5, T14B4.10, T14B4.20, T14B4.3, gldi-2, F31E8.4, F31E8.12, F31E8.13, F31E8.17, F31E8.20, C04A2.10, C04A2.12, C04A2.13, pmp-2, asm-1, F22D3.7, F22D3.8, ceh-38, malt-1, acdh-12, E04F6.17, maoc-1, prx-13,
ada-2, D1022.4, ZK1290.14, B0228.t1, srlf-1, T05A6.12, ZK669.9, ZK669.3, C08B11.11, C08B11.13, usp28, ltd-1, K02C4.7, dab-1, srdh-1, C26D10.6, cpf-1, rpl-26, F28C6.11, T22C8.6, prx-5, F46C5.1, agxt-1, oac-46, B0457.17,
B0457.2, VT21B10L.1, dep-1, T24B8.3, 21ur-14806, T24B8.22, gst-13, kin-16, chil-13, tag-124, E02H1.1, T10B9.11, T10B9.12, nlt-1, nep-26, C07E3.15, T09F3.4, R166.11, rsp-7, snu-13, M28.13, cdl-1, M106.3, F33A8.11, sdhd-1,
ilkp-1, C09H10.5, K07C10.2, K07C10.6, srap-1, C47G2.4, C47G2.6, B0491.t1, B0491.t2, B0491.11, metl-1, ngat-1, hacl-1, B0334.17, Y62F5A.12, dnj-13, F54D5.18, F54D5.22, 21ur-14663, trr-1, C47D12.2, F13D12.3, alh-8, F44E5.14, F44E5.16,
dna-2, patr-1, mir-45, ZK930.13, ippk-1, Y57A10A.37, Y57A10A.38, Y57A10A.39, sop-2, tag-281, chil-28, col-85, T21B4.t1, T21B4.18, T21B4.19, ceh-100, nspe-5, Y46G5A.36, spig-16, F18A11.12, rict-1, gfm-1, mltn-1, F32A11.9, Y48C3A.20,
Y48C3A.25, phdh-1, F08G2.10, F08G2.11, citk-1, hmg-1.1, Y48B6A.18, Y48B6A.21, agl-1, pfs-2, nurf-1, K04B12.2, K04B12.8, C38C6.t1, C38C6.9, glna-1, R05H10.1, pole-4, nsun-5, metl-2, gst-27, Y53F4B.48, Y53F4B.58, col-88, attf-3,
gei-4, affl-2, F30H5.4, Y55B1AR.2, T19C3.4, C09F5.1, pat-12, alh-11, ppm-1.G, dagl-2, zip-2, F58B6.1, acsd-1, fbxa-63, fbxa-77, fbxa-76, fbxa-33, ZC47.8, fbxa-35, Y82E9BR.3, Y82E9BR.27, Y82E9BR.30, pqn-41, B0524.6, Y54F10BM.21,
let-805, Y53G8B.1, nduf-9, mir-4936, rsu-1, rilp-1, C32A3.5, C46F11.7, C46F11.8, pdi-1, C14B1.3, T24A11.5, R13G10.5, tif-1A, C36E8.11, wht-3, xbp-1, H38K22.9, gly-6, cdk-12, idhg-1, T23F11.8, T23F11.9, B0393.9, pcf-11,
linc-2, srpr-2.2, R144.16, F54D8.7, 21ur-15343, moc-6, atp-2, C34E10.10, C34E10.12, prmt-5, ZC395.5, toc-1, daf-41, thoc-5, R02F2.10, arf-1, C28H8.2, tdo-2, F25B5.8, F25B5.9, nmt-1, nfm-1, F42A10.t2, F42A10.11, F42A10.12,
rpn-2, C23G10.7, C23G10.2, F47D12.6, F47D12.9, let-767, oatr-1, C05D11.5, mel-32, T26A5.10, K04C2.3, inf-1, 21ur-13014, let-711, ogt-1, rps-21, 21ur-10581, 21ur-7304, prps-1, cwf-19L2, R13A5.7, fahd-1, ZK688.5, aco-2, eef-1B.1,
F54H12.9, C06G4.t1, C06G4.7, rpl-21, C14B9.10, phka-1, mrpl-18, fbxl-1, C02F5.15, col-91, unc-116, rfp-1, R05D3.8, hadb-1, B0303.4, B0303.11, mtss-1, K02D10.1, prx-19, F44E2.7, lin-9, ced-11, ZK512.14, ZK512.15, K01B6.9,
pir-2, rheb-1, unc-16, ZK1098.13, gpdh-2, K11H3.t1, K11H3.11, dhhc-4, ZK757.7, F40F12.9, cts-1, Y70G10A.3, Y39A1A.28, dkc-1, K01G5.11, K01G5.12, cut-6, sls-2.14, sls-2.15, Y47D3A.32, obr-1, pugs-8, Y66D12A.24, immp-1, wah-1,
Y56A3A.33, Y75B8A.62, Y75B8A.56, Y75B8A.58, pifk-1A, glel-1, zip-1, pph-4.1, Y75B8A.31, aakg-1, epc-1, Y111B2A.34, mrg-1, spcs-2, cox-5A, rbm-7, ubq-2, frg-1, F14F7.t1, F14F7.6, Y43F4A.t1, Y43F4A.6, npp-18, pgm-2, acaa-2,
kel-3, Y76A2B.10, mmad-1, osm-7, set-16, drr-2, lit-1, F29C4.t1, F29C4.12, Y38C1AA.1, R02D3.8, pqbp-1.1, mir-269, rps-24, kgb-1, garr-1, C05G6.t1, C18H7.16, ech-5, F56B3.11, Y55F3BR.15, Y55F3BR.18, Y55F3BR.19, Y55F3BR.t1, Y55F3BR.16,
C50A2.3, Y77E11A.18, clp-7, F55A8.6, R05C11.5, trap-3, Y38F2AR.16, Y38F2AR.17, Y38F2AR.12, Y69A2AR.1, Y54G2A.68, Y54G2A.67, slmp-1, Y37E11B.7, madf-9, CC8.2, bris-1, hlh-30, cdc-73, tald-1, M01H9.3, ZK185.3, jmjd-1.2, F29B9.11, cyc-2.1,
Y17G9A.2, Y9C9A.111, 21ur-11788, C02B10.73, soc-2, 21ur-7559, 21ur-4409, 21ur-8507, C24D10.4, C24D10.6, C24D10.47, nbet-1, Y59E9AL.36, 21ur-1272, 21ur-3622, 21ur-4186, 21ur-12773, 21ur-12200, 21ur-10481, 21ur-9063, 21ur-9840, linc-50, 21ur-11244, 21ur-8766, 21ur-7508,
21ur-1357, 21ur-6602, 21ur-13885, 21ur-1247, 21ur-3069, 21ur-2966, 21ur-3128, 21ur-1012, 21ur-385, 21ur-2781, 21ur-13960, H35B03.2, nhr-46, 21ur-206, 21ur-6898, 21ur-9021, 21ur-8397, 21ur-3644, ugt-19, 21ur-2987, 21ur-10477, 21ur-14443, 21ur-9673, sqd-1, Y73B6BL.31,
Y73B6BL.t1, 21ur-13268, Y73B6BL.283, fan-1, 21ur-6496, C43G2.25, C43G2.26, C43G2.27, hil-7, C01B10.45, C01B10.48, 21ur-11294, lin-45, 21ur-11363, 21ur-14926, 21ur-14312, 21ur-8870, 21ur-7170, C05B10.15, C05B10.19, C05B10.21, C05B10.18, C05B10.20, kcc-1, R13A1.16,
D2024.14, mob-3, his-59, his-60, R05G6.5, vdac-1, 21ur-10300, 21ur-10338, F32E10.10, F45E4.6, C06A6.4, arp-11, ntl-4, C26B2.12, nhr-258, Y42H9AR.4, gpx-6, F35H10.10, his-31, his-32, praf-3, nap-1, 21ur-13958, lin-49, col-3,
col-117, D1046.16, C53D6.7, 21ur-10184, Y11D7A.3, F49C12.12, vha-17, F38E11.10, F38E11.24, wrt-3, F38E11.14, F38E11.21, elo-1, F56H11.8, F56H11.11, mca-1, cka-1, sna-2, magu-4, 21ur-11264, col-2, ndc-80, 21ur-14295, gtbp-1, K08F4.3,
K08F4.14, gta-1, daf-14, R09E10.13, efn-2, C43F9.18, fmo-2, T25B9.1, T11G6.3, hars-1, T11G6.2, ZK593.13, ZK593.14, ndx-9, mogs-1, enpl-1, H21P03.8, F12F6.11, F12F6.17, sec-24.1, F12F6.13, F12F6.14, srgp-1, rps-11, mars-1,
dpy-20, magi-1, K01A6.16, K01A6.17, nhr-43, C29E6.10, C29E6.12, ZK822.t1, 21ur-15547, F35G2.12, mlt-3, gex-3, T04A11.5, K08E7.t1, K08E7.11, K08E7.12, K08E7.13, dli-1, exos-4.1, tin-9.2, best-1, B0564.2, lsm-3, 21ur-1894, 21ur-3314,
21ur-789, 21ur-6576, 21ur-14590, 21ur-1591, 21ur-13533, 21ur-6526, Y45F10D.6, 21ur-4251, 21ur-8346, 21ur-13453, lin-66, Y37A1A.4, 21ur-5176, 21ur-11658, 21ur-14948, Y37A1B.7, 21ur-2470, 21ur-1876, 21ur-860, 21ur-7430, 21ur-13904, 21ur-8313, 21ur-9224, 21ur-14643, 21ur-7212,
21ur-5714, 21ur-12032, 21ur-9094, 21ur-6005, sqrd-1, 21ur-936, 21ur-10600, Y67A10A.14, 21ur-7591, 21ur-10179, 21ur-1984, 21ur-84, 21ur-4012, 21ur-10678, 21ur-13823, 21ur-6070, 21ur-6423, 21ur-12799, 21ur-7463, 21ur-5138, Y57G11C.31, 21ur-1100, 21ur-3865, 21ur-3351, 21ur-11266,
21ur-15002, 21ur-2762, 21ur-2510, 21ur-14307, 21ur-5671, 21ur-4094, 21ur-3468, 21ur-8862, 21ur-15504, 21ur-6987, Y57G11C.1146, 21ur-50, 21ur-707, 21ur-13738, 21ur-5858, 21ur-15676, 21ur-11386, fcd-2, eef-1B.2, 21ur-4781, 21ur-15040, 21ur-14436, 21ur-7689, 21ur-6807, 21ur-271,
21ur-15434, 21ur-8889, 21ur-10547, Y105C5A.1268, Y105C5A.1272, 21ur-4510, 21ur-4223, 21ur-5765, 21ur-11299, 21ur-11922, Y105C5B.5, 21ur-2376, 21ur-8573, 21ur-14053, 21ur-6528, 21ur-13055, Y105C5B.9, Y105C5B.t1, 21ur-1368, 21ur-201, 21ur-670, 21ur-4701, 21ur-8652, 21ur-9912, 21ur-12378,
21ur-6144, 21ur-11366, 21ur-5, 21ur-12666, 21ur-8590, 21ur-6997, Y65A5A.t4, 21ur-1746, 21ur-10467, 21ur-14683, 21ur-10444, 21ur-5685, 21ur-15660, eelo-2, 21ur-8851, B0348.10, W03F9.2, sftb-2, cul-3, arid-1, atg-9, nhr-58, srh-2, fmo-5, wrb-1,
Y50D4A.4, tank-1, unc-60, F53E2.2, F16B4.4, nhr-256, ZK697.16, dhs-13, lbp-9, F22F7.2, cyp-33C4, cyp-33C3, F41B5.11, W02H5.11, W02H5.19, Y45G12B.2, lhgd-1, R05D8.11, zmp-3, Y73C8B.3, Y73C8B.9, arrd-19, 21ur-15544, nlp-29, nhr-57,
sut-2, abhd-5.1, ugt-12, ugt-9, cpt-4, cyp-14A5, hir-1, C24G6.11, F25B4.8, F25B4.13, F25B4.14, gcst-1, pgph-3, nhr-142, F44E7.9, F26F12.2, syf-3, K08B12.10, K08B12.11, dmd-7, K08B12.6, K08B12.8, K08B12.7, K08B12.1, F13H6.22,
F13H6.27, alh-4, hpo-19, ZK40.3, ZK40.4, ZK40.5, K04A8.16, K04A8.17, EGAP9.3, mir-70, pmp-5, W02F12.4, ZC487.6, T19F4.3, T19F4.5, T19F4.6, K11C4.6, K11C4.7, nhr-161, gei-6, krr-1, F25E5.1, cest-29, nhr-94, nhr-152,
srr-10, clic-1, 21ur-10679, C37C3.9, anr-36, C37C3.16, C37C3.18, abhd-12, Y97E10AR.1, ZC513.7, C16D9.11, C16D9.t2, C16D9.12, ZK994.7, his-5, his-6, tag-196, F41E6.5, smk-1, fip-4, F28A12.5, F28A12.9, ZC190.14, ttr-47, unc-23,
F21C10.10, F21C10.9, col-144, col-145, spas-1, ntl-2.2, H24G06.2, wdr-62, K06A4.t1, K06A4.13, acs-14, his-37, K09G1.1, col-147, T06E4.17, ztf-9, ZK287.11, slcr-46.3, drap-1, F40F9.14, F40F9.15, C50H2.16, lea-1, acl-2, F57A8.1,
T06E8.3, T06E8.8, nhr-205, ZK856.7, ZK856.11, ZK856.16, ZK856.19, F22E12.9, F22E12.10, F22E12.12, xpo-7, hda-11, F25D1.10, F25D1.11, F29F11.7, F29F11.8, F29F11.9, F29F11.15, F29F11.21, T28B11.13, T28B11.24, T28B11.9, T28B11.5, T28B11.20, D1054.19,
F32D8.12, pak-2, T04C12.7, 21ur-14351, T04C12.32, T04C12.8, T04C12.15, T04C12.21, T04C12.14, act-1, T04C12.16, T04C12.25, T04C12.30, erfa-3, mboa-2, cnc-10, K10D6.23, K10D6.17, K10D6.22, cyp-29A2, pqn-70, T03F7.8, T03F7.14, C55A6.12, C55A6.16,
C55A6.21, nhr-101, pms-2, F46F3.9, T04F3.1, syx-5, F55A11.1, mif-2, C27A7.5, rnp-1, srg-45, tomm-20, rpl-28, mrpl-49, dhs-21, C44H9.5, 21ur-10460, T07F10.3, mpst-7, R186.9, scyl-1, C34B4.2, acly-2, eat-6, ceh-79,
ifbp-1, Y2H9A.4, frm-10, cav-2, micu-3, H37A05.6, T01D3.3, T01D3.9, sel-10, C06B3.7, R10D12.8, sao-1, D1086.3, smy-3, smy-4, atfs-1, clec-57, F08H9.11, F08H9.13, R02D5.12, R02D5.20, ccnk-1, R11H6.5, unc-112, Y50E8A.20,
ret-1, unc-76, C01G10.7, ahsa-1, flor-1, aipl-1, K08F9.4, bath-36, Y75B12B.16, pqn-71, T23F1.t1, T23F1.t2, T23F1.8, T23F1.9, T06C12.16, F36G9.3, nhr-50, cth-1, F11A5.9, efl-1, twk-33, lon-8, ZK228.3, ZK228.t1, Y39B6A.t9,
Y39B6A.70, Y39B6A.5, Y43F8C.3, Y43F8C.7, mrps-28, Y113G7A.t1, amx-3, acs-12, ife-2, hrg-11.4, R04A9.t1, dve-1, egl-17, F38G1.t2, B0310.7, B0310.9, rncs-1, dhs-25, D1005.10, tts-1, F09E10.10, F09E10.14, H11E01.4, H11E01.2, T26C11.t1,
Y59E1B.t2, Y59E1B.5, Y102A11A.5, txdc-12.2, dpy-3, F48B9.10, T24C12.3, T14F9.22, T14F9.t1, T14F9.13, F47G3.1, F47G3.8, K02E10.4, F52H2.t2, F52H2.10, F52H2.t1, F52H2.11, F52H2.14, F52H2.15, T03G6.t1, C09B7.2, kin-29, F53B3.5, F52B10.3, Y71H10A.3,
Y71H10A.4, gpd-3, pqn-37, ZK563.t1, ZK563.8, sax-1, R11G1.2, F47B7.2, F35A5.8, K03C7.14, ZC64.16, hrg-1, ZK470.2, W01H2.8, F46H6.7, F46H6.9, F46H6.12, amt-1, C46C11.5, tmem-135, hyl-2, tsp-14, T07F12.9, T07F12.10, T07F12.1,
act-4, M03F4.12, C42D8.t1, C42D8.14, apl-1, tbc-7, C31H2.12, C31H2.4, syx-3, C25F6.30, dlg-1, C25F6.11, C25F6.26, C25F6.t1, C25F6.t2, C25F6.t3, mboa-3, C54G7.16, soc-3, F14D12.10, F14D12.11, argn-1, T22B7.14, T22B7.16, T22B7.22,
set-20, sft-4, F46G11.t1, F46G11.t2, F46G11.11, F46G11.14, atat-2, R07E4.3, R07E4.5, klp-13, kynu-1, nnt-1, T13C5.6, C14F11.14, C14F11.t1, C14F11.16, C14F11.29, C14F11.34, got-2.2, C14F11.15, sup-7, C03B1.16, T22E5.6, T28B4.t1, T28B4.14,
C56E10.3, R03E9.7, R03E9.10, C16E9.23, C54D1.7, pgp-10, C54D1.10, C54D1.11, ttr-30, epg-7, dpy-7, F46C8.8, F46C8.12, F46C8.20, pcyt-1, ZK154.6, ZK154.t3, ZK154.t4, eef-1A.2, R03G5.8, C14F5.10, 21ur-13424, F45E1.4, C18A11.t2, C18A11.13,
K02A6.3, sec-16A.2, F41D9.t1, F41D9.t2, F41D9.15, dpy-6, F16F9.6, F16F9.8, F16F9.11, F16F9.16, D2021.4, F12D9.12, R04E5.9, C28G1.2, sec-15, C28G1.t1, C28G1.8, C28G1.9, H08J11.t2, H08J11.t3, H08J11.3, H08J11.5, H08J11.13, C35B8.3, vav-1,
C35B8.6, gpa-12, C23F12.7, F49E2.5, gpx-5, F34H10.t1, F34H10.7, F15G9.t1, F15G9.t2, F15G9.8, F15G9.9, ipla-2, R07B1.5, R07B1.18, tsp-21, C17G1.9, C17G1.11, pssy-1, F19C6.9, F19C6.11, unc-115, erd-2.1, R07E3.4, rme-4, cdk-11.2,
bet-2, T05A10.8, F47B10.11, dgn-1, F58A3.6, ldb-1, lpr-4, W02H3.t1, C34F6.7, idh-2, snrp-40.1, F08G12.3, F08G12.5, glam-5, pek-1, hum-4, F46C3.9, F48C5.4, F48C5.6, lin-14, T25C12.8, T25C12.9, sdc-2, C35C5.8, selt-1.1,
T04F8.t1, T04F8.15, T04F8.8, C40H5.t1, C40H5.13, rsd-3, Y62H9A.15, C49F5.9, W06B3.3, W06B3.5, pycr-1, F57G12.1, F57G12.6, F57G12.12, C23H4.13, atf-6, C02B4.t1, C02B4.t2, C02B4.8, cept-1, abf-5, T14G8.3, K02A4.t1, K02A4.t2, K02A4.4,
K02A4.9, pqn-18, gmap-1, F11C1.1, vwa-8, nhr-25, F11C1.11, F11C1.15, F11C1.16, F11C1.14, C53C7.t1, C53C7.t2, F17H10.2, F09A5.3, linc-43, mob-2, cyp-14A1, 21ur-14870, F02C12.9, F02C12.10, F02C12.3, F02C12.7, C29F7.3, rte-5, F02D10.t2,
F02D10.11, col-184, C04A11.t1, K11E4.t2, F55F3.t1, F55F3.8, K02B9.7, K02B9.6, K02B9.9, F48F7.6, C33G3.t2, C33G3.12, F28H6.7, F28H6.t1, F28H6.9, F23D12.11, M163.t2, M163.11, M163.20, M163.16, H01A20.2, H01A20.5, H01A20.4, C44H4.12, F54E4.11,
F54E4.14, tmem-184, F33C8.8, F33C8.9, sucl-1, F42D1.8, emre-1, C11G10.1, C11G10.11, pkhm-2, F39B1.t1, mir-1829.3, F39B1.5, F46F2.12, F46F2.9, suox-1, eat-20, olrn-1, C02C6.4, F59F4.3, nhx-1, VB0395L.1, B0395.3, F09C8.4, slc-25A21,
taf-3, F01G12.t1, F01G12.15, K08B5.1, F59C12.t3, F59C12.11, C06G1.t1, C06G1.7, T01C8.2, T01C8.9, F41G4.10, F41G4.11, T20F7.1, cnp-3, mdt-1.2, acdh-7, T25G12.15, F10D7.3, nhr-1, 21ur-13675
